positive regulation of chylomicron remnant clearance
Homo sapiens, Gene Ontology annotations

Any process that increases the rate, frequency or extent of chylomicron remnant clearance. Chylomicron clearance is the process in which a chylomicron remnant is removed from the blood via receptor-mediated endocytosis into liver cells and its constituent parts degraded.

Identifier: GO:0090321
Parent terms: is a positive regulation of lipoprotein particle clearance; is a regulation of chylomicron remnant clearance
Regulates: positively regulates chylomicron remnant clearance
Aspect: biological process
Evidence codes: ISS sequence or structural similarity

Genes annotated directly (1):
- GPIHBP1 (glycosylphosphatidylinositol anchored high density lipoprotein binding protein 1): involved in, ISS
